Organism: Homo sapiens
Source: miEAA, miRPathDB GO Biological process mature

microRNAs (4):
hsa-miR-146a-5p, hsa-miR-21-5p, hsa-miR-34a-5p, hsa-miR-362-5p

microRNA set: programmed necrotic cell death
